NEMONAPRIDE
Homo sapiens, Probes & Drugs

Targets (30):
- ADORA3 (adenosine A3 receptor): biochemical pActivity 4.72
- ADRA1A (adrenoceptor alpha 1A): biochemical pActivity 6.27; cellular pActivity 5.51
- ADRA2A (adrenoceptor alpha 2A): cellular pActivity 5.6
- ADRA2B (adrenoceptor alpha 2B): biochemical pActivity 6.58
- ADRA2C (adrenoceptor alpha 2C): biochemical pActivity 6.34
- ADRB1 (adrenoceptor beta 1): biochemical pActivity 5.57
- ADRB2 (adrenoceptor beta 2): biochemical pActivity 5.16
- CHRM3 (cholinergic receptor muscarinic 3): biochemical pActivity 4.55
- CHRNA4 (cholinergic receptor nicotinic alpha 4 subunit): biochemical pActivity 4.89
- DRD1 (dopamine receptor D1): biochemical pActivity 5.58
- DRD2 (dopamine receptor D2): biochemical pActivity 8.79; cellular pActivity 10.8
- DRD3 (dopamine receptor D3): antagonist; biochemical pActivity 9.25; cellular pActivity 8.74
- DRD4 (dopamine receptor D4): antagonist; biochemical pActivity 10.0; cellular pActivity 9.06
- GHSR (growth hormone secretagogue receptor): biochemical pActivity 5.16
- HRH1 (histamine receptor H1): biochemical pActivity 5.37
- HTR1A (5-hydroxytryptamine receptor 1A): biochemical pActivity 7.66; cellular pActivity 6.96
- HTR2A (5-hydroxytryptamine receptor 2A): biochemical pActivity 8.27; cellular pActivity 6.92
- HTR2B (5-hydroxytryptamine receptor 2B): biochemical pActivity 8.22; cellular pActivity 6.75
- HTR2C (5-hydroxytryptamine receptor 2C): biochemical pActivity 6.03
- HTR3A (5-hydroxytryptamine receptor 3A): biochemical pActivity 5.68
- KCNH2 (potassium voltage-gated channel subfamily H member 2): biochemical pActivity 5.82
- NR1I2 (nuclear receptor subfamily 1 group I member 2): biochemical pActivity 5.15
- OPRD1 (opioid receptor delta 1): biochemical pActivity 4.85
- OPRK1 (opioid receptor kappa 1): biochemical pActivity 5.92
- PDE3A (phosphodiesterase 3A): biochemical pActivity 5.42
- PDE4D (phosphodiesterase 4D): biochemical pActivity 4.96
- SLC6A2 (solute carrier family 6 member 2): biochemical pActivity 5.01
- SLC6A3 (solute carrier family 6 member 3): biochemical pActivity 5.25
- SLC6A4 (solute carrier family 6 member 4): biochemical pActivity 5.02
- TMEM97 (transmembrane protein 97): biochemical pActivity 8.14
